# desmosome assembly

Organism: Mus musculus
Source: Gene Ontology annotations
Aspect: biological process
Evidence codes: IEA electronic annotation; IMP mutant phenotype; ISO sequence orthology; ISS sequence or structural similarity

A cellular process that results in the aggregation, arrangement and bonding together of a set of components to form a desmosome. A desmosome is a patch-like intercellular junction found in vertebrate tissues, consisting of parallel zones of two cell membranes, separated by an space of 25-35 nm, and having dense fibrillar plaques in the subjacent cytoplasm.

Genes annotated directly (8):
- Cdh1 (cadherin 1): involved in, ISS; ISO
- Dsg2 (desmoglein 2): involved in, IMP PMID:19635863; IMP PMID:26085008
- Dsg3 (desmoglein 3): involved in, IMP PMID:9701552; ISO
- Jup (junction plakoglobin): acts upstream of or within, IMP (occurs in keratinocyte) PMID:18496566; IMP PMID:8954745; IMP (occurs in gut) PMID:9847250; IMP (occurs in integumental system) PMID:9847250 | involved in, IEA; ISO
- Pkp1 (plakophilin 1): involved in, IMP PMID:27375112
- Pkp2 (plakophilin 2): involved in, IEA; ISO
- Pkp3 (plakophilin 3): involved in, IMP PMID:27375112; IEA; ISO
- Prkca (protein kinase C, alpha): involved in, ISO

Identifier: GO:0002159
Parent terms: is a desmosome organization; is a cell-cell junction assembly
